# heat shock protein binding

Organism: Candidozyma auris
Source: Gene Ontology annotations
Aspect: molecular function
Evidence codes: IEA electronic annotation

Binding to a heat shock protein, a protein synthesized or activated in response to heat shock.

Genes annotated directly: enables, IEA (11):
B9J08_000122, B9J08_001309, B9J08_001631, B9J08_002379, B9J08_004701, B9J08_005368, CJI97_000127, CJI97_001295, CJI97_001924, CJI97_004750, CJI97_005451

Further genes annotated to more specific terms (2):
- B9J08_004237
- B9J08_001385

Identifier: GO:0031072
Parent terms: is a protein binding
Child terms with annotated genes: Hsp70 protein binding (5); Hsp90 protein binding (1)
